Organism: Homo sapiens
Source: Enrichr library Rummagene signatures
Set type: gene sets mined from supplementary tables of open-access papers
Resource: https://rummagene.com/

Labelled up (445):
ABCC3, ABCC4, ACSS3, ADGRE1, ADGRE2, ADGRE5, ADORA3, AIF1, ALDH3A2, ALOX5, ALOX5AP, ANKRD34B, ANO3, ANXA1, ANXA2, ANXA2P2, APLNR, APOC1, APOL1, APOL2, AQP1, ARHGAP30, ARHGDIB, ARL9, ARPC3,
ATAD3A, ATAD3B, ATAD3C, ATOX1, ATP6V0E1, B2M, BAALC, BATF2, BCAS1, BDH2, BEST3, BICC1, BIN2, BIRC3, BMP4, BMP5, BMP8A, BMP8B, BRK1, BST1, BTK, BTN2A1, BTN2A2, BTN2A3P, C1QA,
C1QB, C1R, C1RL, C1S, C2, C3, C3AR1, CA3, CABP7, CALHM6, CAPG, CASP1, CASP4, CASP5, CASP6, CAV1, CBR3, CCL2, CCND1, CCR1, CD14, CD163, CD274, CD300A, CD48,
CD53, CD59, CD74, CD86, CDK6, CDKN2A, CEACAM1, CEACAM5, CEACAM6, CEACAM7, CFAP300, CFB, CFI, CHI3L1, CHIT1, CIITA, CLDN4, CLEC4E, CLEC7A, CLIC1, CMBL, CMKLR1, CMPK2, CMTM3, CMTM7,
COLEC12, COPZ2, CPA6, CPVL, CPXM1, CPXM2, CRYM, CSF1, CSF1R, CSTA, CTSB, CTSZ, CXCL1, CXCL10, CXCL11, CXCL16, CXCL2, CXCL3, CXCL9, CYB5B, CYBB, CYP26A1, CYTIP, DBI, DECR1,
DEFB119, DGKG, DHRS3, DIO3, DNAAF1, DNAH5, DOCK2, DRC1, DTNA, DYNC1I1, EBI3, ECRG4, EDN3, EFEMP1, EMP3, ENDOD1, ENPP2, EVA1C, EVI2B, F3, FAAP24, FAM114A1, FAM237B, FBLN5, FCER1G,
FCGBP, FCGR1A, FCGR1BP, FCGR2A, FCGR2B, FCGR2C, FCGR3A, FCGR3B, FGF1, FGL2, FHL1, FJX1, FPR1, FXYD7, FZD7, GABRE, GALNT12, GAP43, GBP1, GBP2, GBP3, GFAP, GLB1L3, GLIPR2, GLRX,
GMFG, GMPR, GNG5, GNG5B, GNPDA1, GPNMB, GPR183, GPR19, GPR65, GPR88, GRP, GYG1, HCK, HCLS1, HCST, HELZ2, HFE, HMGB3, HMOX1, HOPX, HP, HPR, HSD17B3, HSPB8, IDO1,
IFI30, IFI35, IFIH1, IFIT1, IFIT1B, IFNGR2, IGF2, IGFBP3, IGFBP6, IL10RA, IL13RA1, IQGAP1, IRF1, IRF9, ISLR, ITGB2, ITK, JAML, KCTD14, KDELR3, KLK5, L3MBTL4, LAIR1, LAIR2, LAP3,
LAPTM5, LCN2, LIF, LILRA1, LILRA2, LILRA3, LILRA4, LILRA6, LILRB1, LILRB2, LILRB5, LPAR3, LST1, LTBP2, LTF, LY86, LYN, MAOB, MAP3K7CL, MARCO, MASP1, MCUB, MDK, MMP19, MNDA,
MOXD1, MPEG1, MR1, MRPL40, MS4A4A, MS4A4E, MS4A6A, MS4A6E, MS4A7, MSN, MSR1, MX1, MX2, MYD88, MYO5C, MYOT, NCF1, NCF1B, NCF1C, NCF2, NFE2L3, NLRC5, NMI, NNMT, NOD2,
NPC2, NPVF, NUAK2, NXNL2, OAS1, OASL, ODAD2, P2RY6, PAH, PAMR1, PDCD1LG2, PDGFC, PDLIM3, PDPN, PDZK1IP1, PI16, PIK3IP1, PLA2G2A, PLAAT3, PLAAT5, PLAU, PLBD1, PLEKHA4, PLEKHS1, PLP2,
PLSCR1, PLTP, PMEL, PMP2, PMP22, PRIMA1, PRODH, PRPS2, PRSS23, PSG1, PSG3, PSG4, PSG6, PSG7, PSG8, PSG9, PSMB8, PSMB9, PSME1, PTGER4, PTGS1, PTN, PTPRA, PTTG1IP, PYHIN1,
RAB13, RAB29, RAB32, RAC2, RARRES1, RBM47, RBP7, RCAN1, RFTN1, RFX4, RGL1, RGS10, RHOA, RNASE2, RNASE3, RNASET2, RPL15, RPL23, RPL34, RPRM, RTP4, RUNX2, S100A1, S100A10, S100A11,
S100A13, S100A6, S100A8, S100A9, S100B, SASH3, SCN9A, SCNN1B, SCRG1, SEC14L2, SECTM1, SELENOH, SELL, SERPINA1, SERPINE1, SERPING1, SFRP2, SFRP4, SFRP5, SGSM1, SIGLEC10, SIGLEC11, SIGLEC16, SLA, SLAMF8,
SLC11A1, SLC2A5, SLC47A1, SLC47A2, SLC6A20, SLC9A9, SLPI, SNX20, SORBS1, SPAG6, SPARC, SPATA13, SPC25, SPP1, SQOR, SRGN, STEAP3, STRA6, SUCLG2, SUPT4H1, SYNM, SYT12, TAC1, TAP1, TEAD4,
TENT5C, TFEC, TGFBI, TGFBR3, THEMIS2, TIMP1, TLR2, TLR8, TMBIM1, TMEM123, TMEM176A, TMEM176B, TMEM239, TMEM45B, TMEM98, TMSB10, TMSB4X, TNFAIP2, TNFRSF11B, TNFRSF12A, TNFSF14, TP53, TPST1, TPX2, TRAF3IP3,
TRIM34, TSLP, TSPAN33, TTC29, TTR, TUBA1A, TYROBP, UACA, UBD, UBE2L6, USP18, USP41P, VAMP5, VAMP8, VIM, VSIG4, WNT2, YIPF1, ZBBX, ZC3HAV1

Set: PMC10148661-iovs-64-4-32 s001.xlsx-LRT Age Cluster 2 Genes Up-Genes
Study: PMC10148661
